Transcription factor: GPBP1 (GC-rich promoter binding protein 1)
Species: Homo sapiens
Database: ChEA3 tissue library, cervix
Content: genes co-expressed with the factor in samples of this tissue

Co-expressed genes (300):
UBE2W, SENP7, MORC3, DCUN1D1, TUT7, STK17B, CAPZA2, IFT25, CCDC82, ARID4B, TBC1D23, USP15, FGD4, PPIL4, RPL21, USP16, MRPS33, ZNF681, DNAJB14, CNOT2, TBK1, SHOC2, WTAP, ARFGAP3, CWC22,
CLDND1, KLHL28, ELF1, TMEM50B, ARL13B, POLK, SPAG9, XIAP, STXBP3, TANK, C9orf72, ATP6V1C1, ZNF708, ELOC, ZFYVE16, SDE2, RAB8B, RSBN1L, RIT1, CWF19L2, ZNG1B, JMJD1C, CCDC186, NBN, CRYZL1,
PNPLA8, MED21, XRN1, TLE4, RP2, PHF11, C9orf85, TRA2A, UBXN2A, DNAJB6, ABI1, FOXN2, PARP11, FBXO33, MIER1, MRPL50, CCNH, VPS29, ARSK, LAMTOR3, MARCHF7, ATG3, CDK7, RLF, CNOT4,
FBXW7, PPP2R3C, SFR1, KCNJ15, PEX2, BMPR1B, RNF141, BAZ1A, STX7, RAB21, HIKESHI, SMC5, CDC26, YPEL5, ANKRD22, OSER1, TMEM167A, RBIS, PPIG, SRBD1, DNAJB9, ING3, ETFBKMT, TRIM13, MAP3K2,
TMEM68, SDCCAG8, SLC31A2, DDX60L, ZNG1E, FCER1G, FGFR1OP2, CMB9-22P13.1, EYA3, CENPC, ELOVL7, KGD4, ANKRD12, PSMA3, WBP4, CHURC1, RNF13, IAH1, FCHO2, INIP, TAOK3, ATP6V1G1, ATP5MK, CEP135, PIGF,
SF3B6, TTLL7, ARL5B, TFEC, ZNF654, HPSE, ZNF93, DNAJB4, GTF2F2, PDCD10, MYO9A, SKIL, CCNB3P1, SCLT1, DCAF13, ABRACL, PSMA6, MYL12A, RO60, STAM2, PLEKHA3, SNX10, ENY2, BACH1, SNRPB2,
SEC61G, FDXACB1, MAP3K13, CNTRL, DCP2, GTF2B, DAPP1, CNIH4, POMP, BIRC3, CGAS, APOBEC3D, SCYL3, PIK3C3, NEDD4L, BLZF1, ATP6V1D, CASP1, SERPINA1, DUSP6, ZBTB43, LPXN, TMEM126A, GTF2H5, GLIPR1,
CLIC2, TATDN3, RP11-139K1.2, CHMP5, UQCRB, GOLT1B, CREBRF, ZUP1, AC016739.2, SUMO1, IL7R, TXNDC9, TMEM170A, PUS10, AC090498.1, SNAPC1, CGRRF1, VPS26A, SLAMF7, ESF1, CYP4F8, PLSCR1, DNTTIP2, TXN, LIAS,
TAX1BP1, SMIM30, SLC9A4, DYNLT1, RPL21P126, CLEC4D, RBX1, UFM1, TBC1D15, ZNF527, CHORDC1, HAMP, SNAP23, CLEC4E, GNG10, CASP4, SCFD1, NEMF, FCRL2, ZNF430, MAFF, LRRC57, FCAR, GALNT4, SGK3,
LIMS1, RPL34, CDKAL1, TSLIG1, CYB5A, NT5DC3, RASGEF1B, SCAPER, LY96, PBDC1, SDCBP, TET2, POLR2K, CCL22, ZNF724, IL2RG, CYLD, PIK3AP1, EVI2A, NIPSNAP3A, CYP20A1, RYBP, ADAMDEC1, ARHGAP25, ZNF24,
IFT88, ATF2, SELENOF, MTRNR2L3, SRP54, ARHGAP15, GPCPD1, LRRC69, COMMD6, ADGRE3, RPL17, ZNF267, MRPS36P1, SDHD, TNFSF13B, RASA2, TBC1D7, NUMB, SEC22A, PLEK, PSMC6, SS18L2, NEUROD2, SINHCAFP3, ATF7IP2,
RABGAP1L, N4BP2, STEAP2, SRFBP1, KBTBD8, MAP3K7CL, ATP5F1E, UBE2N, OSTC, AC073055.2, ERBIN, FNIP2, FBXL5, KRABD5, CSTA, AK6, NRXN3, CEP83, CAMK2B, CALM2, COX17, RPL21P11, CTC-338M12.13, TPMT, GMFB
